Organism: Homo sapiens
Source: Gene Ontology annotations
Aspect: molecular function
Evidence codes: IMP mutant phenotype

Genes annotated directly (1):
- TSPO2 (translocator protein 2): enables, IMP PMID:31989647

GO term: 5-aminolevulinic acid transmembrane transporter activity
Enables the transfer of 5-aminolevulinic acid from one side of a membrane to the other.
Identifier: GO:0140485
Parent terms: is a monocarboxylic acid transmembrane transporter activity; is a amino acid transmembrane transporter activity
